microRNA set: BMP signaling pathway involved in ureter morphogenesis (GO:0061149)
Species: Mus musculus
Database: miEAA, GO Annotations indirect mature

microRNAs (3):
mmu-miR-20a-5p, mmu-miR-106b-5p, mmu-miR-17-5p
